TFEC (transcription factor EC)
Homo sapiens, ChEA3, GTEx co-expression library

Content: the 300 genes whose expression follows the factor's most closely across GTEx samples

Co-expressed genes (299):
CD68, LAIR1, MSR1, CD84, KLHL6, CLEC7A, MS4A6A, CYBB, PARVG, IFNGR1, IL10RA, HLA-DMB, CD4, FLI1, UNC93B1, SLAMF8, ACP5, MS4A7, FGD2, HLA-DMA, MS4A4A, FKBP15, RENBP, HAVCR2, CARD8,
ADAP2, PLCB2, CTSZ, DDX60L, MARCO, CD163, SLC7A7, FPR3, HLA-DPB1, HLA-DRB1, ADGRE4P, ARHGAP4, AIF1, PIK3R5, MPEG1, MARCHF1, LPCAT1, MFNG, GIMAP4, THEMIS2, SLC15A3, IKZF1, CCR5, CTSS, IRAK3,
CASP1, OTULINL, ALOX5, LRRK2, GSAP, VSIG4, ADPGK, MANBA, GIMAP2, MAN2B1, NPL, CD33, CASP8, TRPV2, PTPRC, IFI30, PLA2G7, FCGR3A, LILRB4, ARPC1B, ITGAX, HLA-F, ADA2, GIMAP5, ARHGEF1,
IL7R, ARAP1, ST8SIA4, PARP12, PTPRE, GIMAP1, USF1, CASP10, TMEM106A, SP140L, PSMB8-AS1, STK17B, B2M, GIMAP6, DOCK8, HLA-DRB6, VENTX, CYBA, HLA-DPA1, SDCBP, FCGRT, MLKL, CIITA, DENND3, GIMAP8,
SH3TC1, PLEKHO2, CD52, TYMP, RNF166, MICAL1, FES, PAG1, CASS4, CCR1, GIMAP7, GPR65, CMTM7, IFNAR2, GAB3, IL18R1, LCP2, CTSC, CARD16, INPP5D, TBXAS1, CD1D, ARHGAP25, LILRB2, C1QA,
CTSD, UNC13D, GNAI2, C1QB, FERMT3, NCKAP1L, RNASE6, TMEM150B, SH2D3C, HLA-E, CARD9, TRIM22, GVINP1, FCGR2B, CCND3, SIGLEC1, GMFG, C1QC, TCIRG1, NLRC5, SIGLEC10, TMC6, SLC11A1, GPR171, CSGALNACT2,
SYK, FTL, LAPTM5, PARP8, SIPA1, ARHGAP45, HCLS1, CSF1R, RNF213, TLR2, SH2B3, TCN2, SLA, MFSD1, C3AR1, CCRL2, CD86, CORO7, NAGA, LIPA, ALDH3B1, CD53, PARP14, NUMB, RHBDF2,
ARPC5, DOCK2, RESF1, MSN, HLA-A, CR1, JAK3, FYB1, DCP2, CSF2RB, DRAM1, BTN3A3, OLR1, MS4A4E, CD300LF, PTPN1, AKNA, LYN, USP15, ARHGAP30, FGR, BTK, SP100, STX11, EMILIN2,
CCR2, MYD88, TNFSF13, ITGAM, SAMSN1, TYROBP, C1orf162, LILRB1, PGS1, STX3, RNF149, ITGB2, LY86, TYK2, CARD8-AS1, SKAP2, TLR4, SASH3, CYBC1, OSCAR, HLA-DRA, TAPBP, ADCY7, GRN, PARP9,
GMIP, NRROS, CTSH, BTN3A1, VAV1, TMC8, SAMD9L, TRIM38, NPC2, CD37, SAT1, TRAF3IP3, RASGRP2, CYTH4, LY96, IL27RA, PTPN6, STAB1, PSTPIP2, RASAL3, DAZAP2, KIAA0040, IRF8, RAB8B, BTN3A2,
CD74, NABP1, PIK3CD, LTA4H, CABP4, ATG16L2, MAP3K8, GSDMD, ELF4, CERKL, GPR34, RPS6KA1, RGS19, TNFSF13B, HLA-B, TLR6, NLRC3, SMCHD1, COLGALT1, ARHGAP9, GPCPD1, IL17RA, SIGLEC9, ZEB2-AS1, IL18BP,
MIR3667HG, IRAK4, PSMB8, MSL3, MCTP2, CACNA2D4, CD93, CASP4, LILRA6, HTRA4, CEMIP2, CDC42SE1, SLCO4C1, EMB, TNFRSF14, ADGRE2, FMNL1, C5AR2, ZBTB34, LRRC25, TNFAIP2, FCGR2A, PIK3CG, BCL2A1
